# nickel cation transport

Organism: Mus musculus
Source: Gene Ontology annotations
Aspect: biological process
Evidence codes: IDA direct assay; ISO sequence orthology

The directed movement of nickel (Ni) cations into, out of or within a cell, or between cells, by means of some agent such as a transporter or pore.

Genes annotated directly (3):
- Mmgt2 (membrane magnesium transporter 2): acts upstream of or within, IDA PMID:18057121
- Slc11a2 (solute carrier family 11 (proton-coupled divalent metal ion transporters), member 2): involved in, ISO
- Slc41a2 (solute carrier family 41, member 2): involved in, IDA PMID:15809054

Identifier: GO:0015675
Parent terms: is a transition metal ion transport
Child terms with annotated genes: nickel cation transmembrane transport (2)
